Phenotype: chemical compound accumulation: increased (pyruvic acid)
Species: Saccharomyces cerevisiae S288C
Database: Saccharomyces Genome Database phenotype annotations
Parent terms: is a chemical compound accumulation: increased

Genes whose perturbation gives this phenotype (2):
- CCP1 (cytochrome-c peroxidase): null, classical genetics, Pyruvic acid concentration in sake PMID:33597082
- PCK1 (phosphoenolpyruvate carboxykinase PCK1): null, classical genetics PMID:32104690
